marginal blastomere
Danio rerio, FishEnrichr library Phenotype GeneRIF Predicted zscore

Set type: genes predicted for the term from their co-expression with genes already linked to it

Genes (113):
actl6a, acvr1l, ajuba, akap12b, akt2, alcamb, arf1, aurka, aurkb, bmb, bms1, caprin2, cdc25b, cdc6, cdh1, cdk2, cdt1, chd7, cnot8, csad, ctcf, ctnna1, ctnnb2, cxadr, cyp11a1.1,
cyp26a1, dazl, ddx39ab, ddx46, desi2, dnmt1, dtl, dvl2, elavl1a, epb41l5, epcam, ephb4b, esco2, ezh2, fbl, fgf3, fgfr1a, flii, foxa2, foxa3, foxi1, fzd7a, fzd7b, gata6, gna13b,
gpc4, gspt1l, hcfc1a, hdac1, hes3, hmmr, irag2, irx7, jmjd6, lft1, med24, metap2b, mkks, mtrex, mttp, nanog, ncapd2, ncaph, nog1, nucleolin, pak4, panx1a, pard6gb, plk1, plxnb2a.1,
porcnl, pou5f3, prmt6, pwp2h, rac1a, racgap1, rad21a, rarab, rbmx, rbpja, ror2, rrm2, sae1, sall4, sass6, smad5, smarca4a, smarcc1a, snai1a, snu13b, sox11b, sox19b, spns1, ssrp1a, st14a,
tdgf1, tjp3, tmprss4a, tnpo2a, ttk, ube2ib, uhrf1, unga, vangl2, wls, wnt5b, yap1, ybx1
